GO term: protein polymerization
Species: Xenopus laevis
Database: Gene Ontology annotations
Description: The process of creating protein polymers, compounds composed of a large number of component monomers; polymeric proteins may be made up of different or identical monomers. Polymerization occurs by the addition of extra monomers to an existing poly- or oligomeric protein.
Identifier: GO:0051258
Synonyms: protein polymer biosynthesis; protein polymer biosynthetic process; protein polymer formation
Parent terms: is a protein-containing complex assembly
Child terms with annotated genes: free ubiquitin chain polymerization (3); actin filament polymerization (6); microtubule polymerization (19)
Aspect: biological process
Evidence codes: IEA electronic annotation

Genes annotated directly: acts upstream of or within, IEA (6):
fga.L fga.S fgb.L fgb.S fgg.L fgg.S

Further genes annotated to more specific terms (28):
adprhl1.L, arpc2.L, catip.L, cep192.L, ckap5.L, ckap5.S, clasp1.L, clasp1.S, fgf13.L, kif2c.L, rac1.L, stmn1.L, tppp3.L, tppp3.S, tubg1.L, tubg1.S, tubgcp2.L, tubgcp3.L, tubgcp3.S, tubgcp4.L, tubgcp4.S, tubgcp6.L, ube2c.L, ube2s.L, ube2s.S,
was.L, was.S, znf207.S
